condensin complex
Sus scrofa, Gene Ontology annotations

A multisubunit protein complex that plays a central role in chromosome condensation in meiosis and mitosis.

Identifier: GO:0000796
Parent terms: is a protein-containing complex; part of chromosome
Aspect: cellular component
Evidence codes: IBA biological aspect of ancestor; IEA electronic annotation

Genes annotated directly (4):
- NCAPG (non-SMC condensin I complex subunit G): part of, IEA
- NCAPH (non-SMC condensin I complex subunit H): part of, IEA; IBA
- NCAPH2 (non-SMC condensin II complex subunit H2): part of, IBA
- NCAPD3 (non-SMC condensin II complex subunit D3): part of, IEA

Genes annotated directly: part of, IBA; IEA (4):
- NCAPG2 (non-SMC condensin II complex subunit G2)
- NCAPD2 (non-SMC condensin I complex subunit D2)
- SMC4 (structural maintenance of chromosomes 4)
- SMC2 (structural maintenance of chromosomes 2)
